Curated Gene Ontology annotations of one organism
Evidence codes: IPI physical interaction; ISS sequence or structural similarity

identical protein binding (molecular function, GO:0042802)
- NS1 (Non-structural protein 1): enables, IPI with UniProtKB:A5A5U1 PMID:18987632
- HA (Hemagglutinin): enables, IPI with UniProtKB:Q6DQ33 PMID:19234466
- NA (Neuraminidase): enables, IPI with UniProtKB:Q6DPL2 PMID:16915235; enables, IPI with UniProtKB:Q6DPL2 PMID:18480754

protein binding (molecular function, GO:0005515)
- NS1: enables, IPI with UniProtKB:O00459 PMID:28169297; enables, IPI with UniProtKB:O00459 PMID:37758692
- PA (Polymerase acidic protein): enables, IPI with UniProtKB:O00267 PMID:21715506; enables, IPI with UniProtKB:O95831 PMID:21715506
- NP (Nucleoprotein): enables, IPI with UniProtKB:Q8WV44 PMID:28169297
- PB1 (RNA-directed RNA polymerase catalytic subunit): enables, IPI with UniProtKB:Q14318 PMID:28169297; enables, IPI with UniProtKB:Q99959 PMID:28169297; enables, IPI with UniProtKB:Q9UL15 PMID:28169297

host cell cytoplasm (cellular component, GO:0030430)
- PA: located in, ISS

host cell nucleus (cellular component, GO:0042025)
- PA: located in, ISS

Organism: Influenza A virus (A/Viet Nam/1203/2004(H5N1))
